GO term: protein-membrane adaptor activity
Species: Aspergillus nidulans FGSC A4
Database: Gene Ontology annotations
Description: The binding activity of a molecule that brings together a protein or a protein complex with a membrane, either via membrane lipid binding or by interacting with a membrane protein, to establish or maintain the localization of the protein, protein complex or organelle.
Identifier: GO:0043495
Synonyms: protein membrane adaptor; protein membrane adaptor activity
Parent terms: is a protein-macromolecule adaptor activity
Child terms with annotated genes: cytoskeletal protein-membrane anchor activity (5); spindle pole body-nuclear membrane anchor activity (1)
Aspect: molecular function
Evidence codes: IBA biological aspect of ancestor; IEA electronic annotation

Genes annotated directly (3):
- ANIA_02224 (retromer subunit VPS17): contributes to, IEA
- vac8 (protein anchor VAC8): enables, IBA; IEA
- cpcB (guanine nucleotide-binding protein subunit beta): enables, IEA

Genes annotated directly: enables, IBA (14):
- ANIA_00244 (CORVET complex membrane-binding subunit VPS8)
- ANIA_00846 (uncharacterized protein)
- ANIA_02447 (protein artE)
- ANIA_03148 (sporulation-specific 71 family protein)
- ANIA_04406 (putative integral ER membrane protein Scs2)
- ANIA_04876 (protein vps41)
- ANIA_05736 (glycosyltransferase family protein)
- ANIA_06868 (uncharacterized protein)
- atg2 (protein atg2)
- get1
- mesA
- rgsB (protein rgsB)
- sec16 (COPII coat assembly protein SEC16)
- teaA (protein teaA)

Further genes annotated to more specific terms (6):
ANIA_02756, ANIA_02247, ANIA_01953, ANIA_04417, ANIA_03589, ANIA_04963
